# positive regulation of ossification

Organism: Mus musculus
Source: Gene Ontology annotations
Aspect: biological process
Evidence codes: IBA biological aspect of ancestor; IDA direct assay; IEA electronic annotation; IGI genetic interaction; IMP mutant phenotype; ISO sequence orthology; ISS sequence or structural similarity

Any process that activates or increases the frequency, rate or extent of ossification, the formation of bone or of a bony substance or the conversion of fibrous tissue or of cartilage into bone or a bony substance.

Genes annotated directly (16):
- Wnt10b (WNT family member 10B): acts upstream of or within, IMP PMID:15728361; IMP PMID:17708715; IGI with Tcrb PMID:19723499
- Bmp2 (bone morphogenetic protein 2): acts upstream of or within, IDA PMID:15820682; IDA (occurs in preosteoblast) PMID:21324897; ISO PMID:9213002
- Scube2 (signal peptide, CUB domain, EGF-like 2): acts upstream of or within, IMP PMID:25639508
- P2rx7 (purinergic receptor P2X, ligand-gated ion channel, 7): acts upstream of or within, IMP PMID:16269410; IMP PMID:18519738
- Bmp4 (bone morphogenetic protein 4): acts upstream of or within, IDA PMID:8358941; ISO; ISO PMID:7911662 | involved in, ISO; IEA
- Ptpn11 (protein tyrosine phosphatase, non-receptor type 11): involved in, IMP PMID:29644115
- Bmpr2 (bone morphogenetic protein receptor type 2): involved in, IMP PMID:12441304; IEA
- Sox11 (SRY (sex determining region Y)-box 11): involved in, IMP PMID:15254231; IEA; ISO
- Wnt5a (WNT family member 5A): involved in, IEA; ISO
- Nipbl (NIPBL cohesin loading factor): acts upstream of or within, IMP PMID:19763162
- Nell1 (NEL-like 1): involved in, IBA; ISO
- Ccn3 (cellular communication network factor 3): involved in, IDA PMID:38987585; IEA; ISO
- Tob2 (transducer of ERBB2, 2): acts upstream of or within, IMP PMID:18358842
- Lrp6 (low density lipoprotein receptor-related protein 6): acts upstream of or within, IMP PMID:15469977
- Ptn (pleiotrophin): involved in, ISS; ISO; IEA
- Calca (calcitonin/calcitonin-related polypeptide, alpha): acts upstream of or within, IMP PMID:15537449

Genes annotated directly: involved in, ISO (6):
Runx2, Adcy10, Tac1, Ptger4, Thrb, Zbtb16

Genes annotated directly: involved in, ISO; IEA (5):
- Ptger2 (prostaglandin E receptor 2 (subtype EP2))
- Pth (parathyroid hormone)
- Setd2 (SET domain containing 2)
- Tacr1 (tachykinin receptor 1)
- Oxt (oxytocin)

Further genes annotated to more specific terms (41):
Bmp6, Adrb2, Slc8a1, Gpm6b, Fgfr3, Ccn1, Mia3, Rxra, Adgrv1, Osr1, Fbn2, Tent5a, Bmpr1a, Mef2c, Fam20c, Vdr, Asxl2, Acvr2b, Cd276, Atp2b1, Fzd9, Atraid, Acvr1, Bmp7, Ltf,
Smad3, Ano6, Rxrb, Slc20a2, Csf1r, Bmpr1b, Acvr2a, Isg15, Tfap2a, Tmem119, Pkdcc, Wnt4, Osr2, Kl, Alox5, Actn3

Identifier: GO:0045778
Synonyms: positive regulation of bone biosynthesis; positive regulation of bone formation; up regulation of ossification; up-regulation of ossification; upregulation of ossification
Parent terms: is a regulation of ossification; is a positive regulation of multicellular organismal process
Regulates: positively regulates ossification
Child terms with annotated genes: positive regulation of bone mineralization (50)
